GO term: cell periphery
Species: Danio rerio
Database: Gene Ontology annotations
Description: The broad region around and including the plasma membrane of a cell, encompassing the cell cortex (inside the cell), the plasma membrane, and any external encapsulating structures.
Identifier: GO:0071944
Parent terms: is a cellular anatomical structure
Child terms with annotated genes: plasma membrane (3171); cell cortex (132)
Aspect: cellular component
Further genes annotated only to more specific terms: 3204
Evidence codes: IBA biological aspect of ancestor; IEA electronic annotation

Genes annotated directly: is active in, IBA (4):
- thsd1 (thrombospondin, type I, domain containing 1)
- smpd2a (sphingomyelin phosphodiesterase 2a)
- smpd2b (sphingomyelin phosphodiesterase 2b)
- cib2 (calcium and integrin binding family member 2)

Genes annotated directly: located in, IEA (40):
- pitpnc1b (phosphatidylinositol transfer protein cytoplasmic 1b)
- olfcq20 (olfactory receptor C family, q20)
- nox4 (NADPH oxidase 4)
- olfcg3 (olfactory receptor C family, g3)
- dbn1 (drebrin 1)
- slc24a4b (solute carrier family 24 member 4b)
- olfcg8 (olfactory receptor C family, g8)
- olfch1 (olfactory receptor C family, h1)
- olfck2 (olfactory receptor C family, k2)
- olfcd2 (olfactory receptor C family, d2)
- olfcg5 (olfactory receptor C family, g5)
- olfck3 (olfactory receptor C family, k3)
- olfcd3 (olfactory receptor C family, d3)
- olfcq8 (olfactory receptor C family, q8)
- olfcq14 (olfactory receptor C family, q14)
- olfcs2 (olfactory receptor C family, s2)
- olfcq15 (olfactory receptor C family, q15)
- olfcn1 (olfactory receptor C family, n1)
- olfcg6 (olfactory receptor C family, g6)
- olfcg4 (olfactory receptor C family, g4)
- slc24a4a (solute carrier family 24 member 4a)
- olfcg1 (olfactory receptor C family, g1)
- utrn (utrophin)
- olfck1 (olfactory receptor C family, k1)
- olfcd1 (olfactory receptor C family, d1)
- ank1a (ankyrin 1, erythrocytic a)
- vmn2r1 (vomeronasal 2, receptor 1)
- olfcg7 (olfactory receptor C family, g7)
- olfcv1 (olfactory receptor C family, v1)
- olfcg12 (olfactory receptor C family, g12)
- ank1b (ankyrin 1, erythrocytic b)
- olfcg2 (olfactory receptor C family, g2)
- olfcq6 (olfactory receptor C family, q6)
- olfcv3 (olfactory receptor C family, v3)
- olfcs1 (olfactory receptor C family, s1)
- olfcw1 (olfactory receptor C family, w1)
- slc24a3 (solute carrier family 24 member 3)
- olfce2 (olfactory receptor C family, e2)
- olfcj1 (olfactory receptor C family, j1)
- olfcg9 (olfactory receptor C family, g9)
